positive regulation of G2/MI transition of meiotic cell cycle
Homo sapiens, Gene Ontology annotations

Any signaling pathway that activates or increases the activity of a cell cycle cyclin-dependent protein kinase to modulate the switch from G2 phase to MI phase of the meiotic cell cycle.

Identifier: GO:0110032
Parent terms: is a regulation of G2/MI transition of meiotic cell cycle; is a positive regulation of meiotic cell cycle phase transition; is a positive regulation of cell cycle G2/M phase transition
Regulates: positively regulates G2/MI transition of meiotic cell cycle
Aspect: biological process
Evidence codes: IBA biological aspect of ancestor

Genes annotated directly (3):
- CDC25C (cell division cycle 25C): involved in, IBA
- CDC25A (cell division cycle 25A): involved in, IBA
- CDC25B (cell division cycle 25B): involved in, IBA
